Ganglioside GT1b (d18:0/22:1(13Z))
Homo sapiens, Harmonizome dataset HMDB Metabolites of Enzymes

Link: http://www.hmdb.ca/metabolites/HMDB11970
Set type: metabolite
Association: protein-metabolite associations by manual literature curation
Measurement: association by literature curation

Genes (39):
B3GALT5 B3GNT5 CD1A CD1B CD1C CD1D CD1E CPTP GBA2 GBGT1 GLTP GLTPD2 GM2A GPAA1 LBP NPC2 PIGA PIGB PIGC PIGF PIGG PIGH PIGK PIGL PIGM
PIGN PIGO PIGP PIGQ PIGS PIGT PIGU PIGV PIGW PIGX PIGY PIGZ PLEKHA8 PLEKHA8P1
